Organism: Homo sapiens
Source: Harmonizome dataset GO Biological Process Annotations 2015
Set type: biological process

Genes (17):
- ADAR (adenosine deaminase RNA specific)
- CBFB (core-binding factor subunit beta)
- GATA2 (GATA binding protein 2)
- HIPK1 (homeodomain interacting protein kinase 1)
- HOXA9 (homeobox A9)
- HOXB3 (homeobox B3)
- HOXB4 (homeobox B4)
- LYL1 (LYL1 basic helix-loop-helix family member)
- MEIS1 (Meis homeobox 1)
- MFAP5 (microfibril associated protein 5)
- RUNX1 (RUNX family transcription factor 1)
- SP1 (Sp1 transcription factor)
- SP3 (Sp3 transcription factor)
- TAL1 (TAL bHLH transcription factor 1, erythroid differentiation factor)
- TEK (TEK receptor tyrosine kinase)
- TGFBR3 (transforming growth factor beta receptor 3)
- ZFP36L2 (ZFP36 like 2 zinc finger CCCH-type)

Gene list: definitive hemopoiesis
A second wave of blood cell production that, in vertebrates, generates long-term hemopoietic stem cells that continously provide erythroid, myeloid and lymphoid lineages throughout adulthood. (Gene Ontology, GO_0060216)
Link: http://amigo.geneontology.org/amigo/term/GO:0060216
